# cell population proliferation

Organism: Danio rerio
Source: ZFIN single-gene phenotypes, by affected structure or process
Aspect: biological process

The multiplication or reproduction of cells, resulting in the expansion of a cell population.

Genes whose perturbation gives this phenotype (87):
- ambra1a (autophagy and beclin 1 regulator 1a): (increased occurrence) AB + MO1-ambra1a ZDB-PUB-140613-2; (increased occurrence) WT + MO1-ambra1a ZDB-PUB-200423-6
- ambra1b (autophagy and beclin 1 regulator 1b): (increased occurrence) WT + MO1-ambra1b ZDB-PUB-200423-6; (increased occurrence) AB + MO1-ambra1b ZDB-PUB-140613-2
- apc (APC regulator of WNT signaling pathway): (increased occurrence) apc<hu745/+> ZDB-PUB-060130-10
- atp1b1a (ATPase Na+/K+ transporting subunit beta 1a): (increased duration) atp1b1a<m14/m14> (AB) ZDB-PUB-080327-1
- atp6ap1b (ATPase H+ transporting accessory protein 1b): (process quality) atp6ap1b<hi112Tg/hi112Tg> ZDB-PUB-081008-15
- atp6v0d1 (ATPase H+ transporting V0 subunit d1): (process quality) atp6v0d1<hi2188bTg/hi2188bTg> ZDB-PUB-081008-15
- barx1 (BARX homeobox 1): (decreased rate) EKW + MO1-barx1 + MO2-barx1 ZDB-PUB-080707-2
- birc5a (baculoviral IAP repeat containing 5a): (decreased occurrence) WT + MO1-birc5a ZDB-PUB-090330-14
- birc5b (baculoviral IAP repeat containing 5b): (decreased occurrence) WT + MO1-birc5b ZDB-PUB-090330-14
- bmp4 (bone morphogenetic protein 4): (disrupted) WT + MO3-bmp4 ZDB-PUB-081029-11
- cacna1c (calcium voltage-gated channel subunit alpha1 C): (decreased occurrence) ba2Tg + MO1-cacna1c + MO2-cacna1c ZDB-PUB-130412-15
- cdc25b (cell division cycle 25B): (decreased occurrence) cdc25b<cz319/cz319> (WIK) ZDB-PUB-050913-4
- cdc6 (cell division cycle 6 homolog (S. cerevisiae)): (disrupted) cdc6<tsu4305/tsu4305> ZDB-PUB-171007-1; (decreased occurrence) cdc6<tsu4305/tsu4305> ZDB-PUB-171007-1
- cdh6 (cadherin 6): (disrupted) WT + MO1-cdh6 ZDB-PUB-080602-8; (disrupted) WT + MO3-cdh6 ZDB-PUB-080602-8
- cdipt (CDP-diacylglycerol--inositol 3-phosphatidyltransferase (phosphatidylinositol synthase)): (increased occurrence) cdipt<nt9/nt9> ZDB-PUB-050318-11
- cdk5rap3 (CDK5 regulatory subunit associated protein 3): (decreased occurrence) AB + MO1-cdk5rap3 ZDB-PUB-110518-46
- chd7 (chromodomain helicase DNA binding protein 7): (decreased occurrence) TU + MO3-chd7 ZDB-PUB-130830-6
- coil (coilin p80): (decreased occurrence) WT + MO1-coil ZDB-PUB-100408-9
- col15a1b (collagen, type XV, alpha 1b): (increased occurrence) TL + MO1-col15a1b ZDB-PUB-100621-18
- csrnp1a (cysteine and serine rich nuclear protein 1a): (decreased occurrence) AB/TU + MO1-csrnp1a ZDB-PUB-130125-16
- dhfr (dihydrofolate reductase): (decreased occurrence) WT + MO1-dhfr + MO3-dhfr ZDB-PUB-111129-31
- dry: (increased occurrence) dry<a64/a64> ZDB-PUB-070409-22; (cellular spatiotemporal quality) dry<a64/a64> ZDB-PUB-070409-22
- epcam (epithelial cell adhesion molecule): (increased rate) epcam<hi2151Tg/hi2151Tg> ZDB-PUB-090720-6
- espl1 (extra spindle pole bodies like 1, separase): (process quality) espl1<cz280/cz280> (WIK) ZDB-PUB-050913-4
- etfa (electron transfer flavoprotein subunit alpha): (increased occurrence) etfa<vu463/vu463> ZDB-PUB-130710-30
- fut8a (fucosyltransferase 8a (alpha (1,6) fucosyltransferase)): (increased occurrence) AB + MO1-fut8a ZDB-PUB-101115-20
- gart (phosphoribosylglycinamide formyltransferase): (increased occurrence) gart<hi3526bTg/hi3526bTg> ZDB-PUB-090706-19
- gata6 (GATA binding protein 6): (increased rate) TL + MO1-gata6 ZDB-PUB-120529-11
- gja1b (gap junction protein alpha 1b): (disrupted) gja1b<j7e2/j7e2> (C32) ZDB-PUB-080415-14; (disrupted) gja1b<j7e1/j7e1> (C32) ZDB-PUB-080415-14; (disrupted) gja1b<b123/b123> (C32) ZDB-PUB-080415-14; 2 more
- gper1 (G protein-coupled estrogen receptor 1): (decreased occurrence) WT + MO1-gper1 + MO4-tp53 ZDB-PUB-130422-13
- hhip (hedgehog interacting protein): (quality) hhip<hu540a/hu540a> ZDB-PUB-060503-2; (quality) hhip<hu418b/hu418b> ZDB-PUB-060503-2
- hs2st1a (heparan sulfate 2-O-sulfotransferase 1a): (decreased occurrence) AB + MO1-hs2st1a ZDB-PUB-120227-9; (decreased occurrence) AB + MO2-hs2st1a ZDB-PUB-120227-9
- ihha (Indian hedgehog signaling molecule a): (decreased occurrence) ihha<hu2131/hu2131> ZDB-PUB-110921-30
- iqgap3 (IQ motif containing GTPase activating protein 3): (disrupted) WT + MO1-iqgap3 ZDB-PUB-150820-4
- irx1a (iroquois homeobox 1a): (increased rate) WT + MO3-irx1a ZDB-PUB-060210-6; (increased rate) WT + MO2-irx1a ZDB-PUB-060210-6
- klf4 (KLF transcription factor 4): (increased rate) AB + MO1-klf4 + MO2-klf4 ZDB-PUB-110629-13
- klf6a (KLF transcription factor 6a): (decreased occurrence) WT + MO3-klf6a ZDB-PUB-100504-13
- lin28ab (lin-28 RNA binding posttranscriptional regulator Ab): (decreased occurrence) AB + MO3-lin28ab ZDB-PUB-140429-12
- lin28b (lin-28 RNA binding posttranscriptional regulator B): (decreased occurrence) AB + MO1-lin28b ZDB-PUB-140429-12
- llgl1 (LLGL scribble cell polarity complex component 1): (increased occurrence) WT + MO1-llgl1 + MO4-tp53 ZDB-PUB-120702-2
- lmo4la (LIM domain only 4-like a): (increased occurrence) WT + MO2-lmo4a + MO3-lmo4a ZDB-PUB-070820-2
- lrp2a (low density lipoprotein receptor-related protein 2a): (increased occurrence) lrp2a<mw1/mw1> ZDB-PUB-110706-13
- mdm2 (MDM2 proto-oncogene): (decreased occurrence) TU + MO2-mdm2 ZDB-PUB-100119-13
- mif (macrophage migration inhibitory factor): (disrupted) WT + MO3-mif ZDB-PUB-071219-3
- mir145 (microRNA 145): (decreased rate) TL + MO1-mir145 ZDB-PUB-120529-11
- mmd (monocyte to macrophage differentiation-associated): (decreased occurrence) twu34Tg + MO1-mmd ZDB-PUB-120724-8
- mob1a (MOB kinase activator 1A): (decreased occurrence) WT + MO1-mob1a ZDB-PUB-090302-34
- mtrex (Mtr4 exosome RNA helicase): (disrupted) mtrex<j24e1/j24e1> (SJD/C32) ZDB-PUB-070625-3
- mybl2b (MYB proto-oncogene like 2b): (increased occurrence) mybl2b<cz226/cz226> (WIK) ZDB-PUB-050913-4; (increased occurrence) WT + MO1-mybl2b + MO2-mybl2b ZDB-PUB-050913-4
- nipblb (NIPBL cohesin loading factor b): (disrupted) AB + MO3-nipblb ZDB-PUB-150725-3
- ocrl (OCRL inositol polyphosphate-5-phosphatase): (decreased occurrence) ocrl<umc5Tg/umc5Tg> ZDB-PUB-120111-6
- paics (phosphoribosylaminoimidazole carboxylase, phosphoribosylaminoimidazole succinocarboxamide synthetase): (increased occurrence) paics<hi2688Tg/hi2688Tg> ZDB-PUB-090706-19
- pcdh17 (protocadherin 17): (disrupted) WT + MO2-pcdh17 ZDB-PUB-120830-38
- pcgf1 (polycomb group ring finger 1): (decreased rate) pcgf1<ul1/ul1> (TU) ZDB-PUB-160722-2
- pde6c (phosphodiesterase 6C, cGMP-specific, cone, alpha prime): (increased occurrence) pde6c<w59/w59> ZDB-PUB-080228-3
- pes1 (pescadillo ribosomal biogenesis factor 1): (increased occurrence) pes<vu166/vu166>; vu12Tg ZDB-PUB-120306-13
- ppdpfa (pancreatic progenitor cell differentiation and proliferation factor a): (disrupted) AB + MO1-ppdpfa ZDB-PUB-081218-9
- ppp1r12a (protein phosphatase 1, regulatory subunit 12A): (disrupted) ppp1r12a<sq181/sq181> (AB) ZDB-PUB-080915-1
- prdm1a (PR domain containing 1a, with ZNF domain): (decreased occurrence) prdm1a<m805/m805> ZDB-PUB-090929-9
- prickle1a (prickle homolog 1a): (decreased process quality) WT + MO4-prickle1a ZDB-PUB-110119-7
- ptch1 (patched 1): (increased occurrence) ptch1<tj222/tj222> (AB) ZDB-PUB-091023-59
- ptmab (prothymosin alpha b): (decreased occurrence) WT + MO1-ptmab ZDB-PUB-130923-13
- pwp2h (PWP2 small subunit processome component): (process quality) pwp2h<s450/s450>; s854Tg ZDB-PUB-130308-3
- rab11fip4a (RAB11 family interacting protein 4 (class II) a): (disrupted) WT + MO1-rab11fip4a ZDB-PUB-060210-4
- rad21a (RAD21 cohesin complex component a): (increased occurrence) WT + MO2-rad21a ZDB-PUB-141108-5
- rbp4l (retinol binding protein 4, like): (increased occurrence) WT + MO1-rbp4l ZDB-PUB-090921-8
- rem2 (RAS (RAD and GEM)-like GTP binding 2): (disrupted) WT + MO1-rem2 ZDB-PUB-100826-14
- rnu12 (RNA, U12 small nuclear): (disrupted) WT + MO1-rnu12 ZDB-PUB-071125-18
- rpl11 (ribosomal protein L11): (decreased occurrence) rpl11<hi3820bTg/hi3820bTg> ZDB-PUB-101201-41
- rx1 (retinal homeobox gene 1): (disrupted) WT + MO2-rx1 + MO3-rx1 ZDB-PUB-090217-31
- sae1 (SUMO1 activating enzyme subunit 1): (decreased occurrence) sae1<hkz5/hkz5>; la2Tg ZDB-PUB-121121-32
- sec13 (SEC13 homolog, nuclear pore and COPII coat complex component): (decreased rate) WT + MO2-sec13 ZDB-PUB-130408-14
- shox (shox homeobox): (decreased occurrence) WT + MO1-shox ZDB-PUB-170624-7
- smarca4a (SWI/SNF related BAF chromatin remodeling complex subunit ATPase 4a): (increased occurrence) smarca4a<a50/a50> (AB) ZDB-PUB-000505-15; (increased occurrence) smarca4a<a8/a8> (AB) ZDB-PUB-000505-15
- smo (smoothened, frizzled class receptor): (decreased process quality) smo<hi229Tg> ZDB-PUB-010814-7; (decreased process quality) smo<hi1640Tg> ZDB-PUB-010814-7
- snapc4 (small nuclear RNA activating complex, polypeptide 4): (absent) jh1Tg + MO4-snapc4 ZDB-PUB-120416-6; (absent) snapc4<m1045/m1045>; jh1Tg ZDB-PUB-120416-6; (absent) jh1Tg + MO5-snapc4 ZDB-PUB-120416-6
- spint1a (serine peptidase inhibitor, Kunitz type 1 a): (increased rate) spint1a<hi2217Tg/hi2217Tg> (AB) ZDB-PUB-070924-4
- stat3 (signal transducer and activator of transcription 3 (acute-phase response factor)): (decreased occurrence) stat3<stl27/stl27> ZDB-PUB-170222-3; (decreased occurrence) stat3<stl27> ZDB-PUB-170222-3
- stmn4 (stathmin-like 4): (decreased occurrence) AB + MO2-stmn4 ZDB-PUB-161108-3
- tbl3 (transducin beta like 3): (increased occurrence) WT + MO1-tbl3 ZDB-PUB-120605-3; (increased occurrence) WT + MO2-tbl3 ZDB-PUB-120605-3
- tbx1 (T-box transcription factor 1): (decreased rate) tbx1<tm208/tm208>; twu34Tg ZDB-PUB-130410-19
- tcf7 (transcription factor 7): (occurrence) AB + MO1-tcf7 ZDB-PUB-071210-43
- tomm22 (translocase of outer mitochondrial membrane 22 homolog (yeast)): (increased occurrence) gz15Tg + MO1-tomm22 ZDB-PUB-100525-6
- top2a (DNA topoisomerase II alpha): (disrupted) top2a<cz4/cz4> (AB) ZDB-PUB-090424-16
- unm_tku3: (increased occurrence) unm_tku3<tku3> ZDB-PUB-090914-50
- wdr43 (WD repeat domain 43): (decreased occurrence) wdr43<tft001/tft001> ZDB-PUB-140410-25
- ybx1 (Y box binding protein 1): (process quality) ybx1<tsu3d5i/+> (TU) ZDB-PUB-180824-2

Further genes annotated to more specific terms (101):
adgrg1, ar, arhgef7b, ascl1a, auts2a, axin1, cacnb2a, cald1b, cdh2, cetn4, chd8, clint1a, csrnp1b, cyp27b1, dazl, ddx41, dmd, dnaaf1, dner, ecrg4a, erbb2, etfdh, fgf16, fgf22, fgf8a,
fgfr2, fgfr3, fgl1b, foxe1, foxe3, foxg1a, frzb, fzd7a, gas2l3, gbx2, gfer, grk3, grna, her2, hif1an, hlk, igf2bp1, kctd13, kdm6bb, kmt2a, lef1, leo1, lepr, lmo2, loxl3b,
lrp5, mcamb, med12, met, mmp14a, mmp23bb, mnx1, mstnb, mtor, myb, mymk, nfixa, nlk2, notch3, npr3, nrarpa, nrarpb, nrg1, ntn1a, otg, pdx1, pi4kaa, pkd2, pnn, prdm12b,
prdm16, prss23, ptbp1a, rfng, rspo3, scn5lab, scrt2, six1b, slc4a1a, socs3b, sox32, srk, stk11, swd, tbx20, tcf7l1b, tln1, tp53, tpp1, trpm7, vdra, vegfc, wls, wnt1, zfyve9a,
znf644a

Identifier: GO:0008283
Parent terms: is a cellular process
Child terms with annotated genes: growth plate cartilage chondrocyte proliferation (1); mesenchymal cell proliferation (1); glial cell proliferation (3); muscle cell proliferation (12); osteoblast proliferation (3); common myeloid progenitor cell proliferation (1); cell proliferation involved in compound eye morphogenesis (2); chondrocyte proliferation (6); germ cell proliferation (1); germ-line cyst formation (1); epithelial cell proliferation (25); cell proliferation involved in heart morphogenesis (4); neural precursor cell proliferation (38); fat cell proliferation (1); leukocyte proliferation (3); stem cell proliferation (5); cell proliferation involved in kidney development (2); cell proliferation involved in heart valve development (1)
